establishment of blood-nerve barrier
Mus musculus, Gene Ontology annotations

The establishment of the barrier between the perineurium of peripheral nerves and the vascular endothelium of endoneurial capillaries. The perineurium acts as a diffusion barrier, but ion permeability at the blood-nerve barrier is still higher than at the blood-brain barrier.

Identifier: GO:0008065
Synonyms: establishment of blood/nerve barrier
Parent terms: is a endothelial cell development; part of peripheral nervous system development
Aspect: biological process
Evidence codes: IEA electronic annotation; IMP mutant phenotype; ISO sequence orthology

Genes annotated directly (4):
- Hapln2 (hyaluronan and proteoglycan link protein 2): acts upstream of or within, IMP PMID:20181608
- Agt (angiotensinogen): acts upstream of or within, IMP PMID:9734405
- Dmd (dystrophin, muscular dystrophy): acts upstream of or within, IMP PMID:12673830
- Cldn1 (claudin 1): involved in, ISO; IEA

Shown not to apply (1):
- Ren1 (renin 1 structural): acts upstream of or within, IMP PMID:10617578
